Organism: Mus musculus
Source: MSigDB 2026.2.Mm, GO biological process

Members (79):
- Stx1b (syntaxin 1B)
- Cplx2 (complexin 2)
- Syt9 (synaptotagmin IX)
- Ighe (Immunoglobulin heavy constant epsilon)
- Btk (Bruton agammaglobulinemia tyrosine kinase)
- Myh10 (myosin, heavy polypeptide 10, non-muscle)
- Slc18a2 (solute carrier family 18 (vesicular monoamine), member 2)
- Cplx4 (complexin 4)
- Cplx1 (complexin 1)
- Snap23 (synaptosomal-associated protein 23)
- Rab3gap1 (RAB3 GTPase activating protein subunit 1)
- Syt4 (synaptotagmin IV)
- Ywhaz (tyrosine 3-monooxygenase/tryptophan 5-monooxygenase activation protein, zeta polypeptide)
- Prrt2 (proline-rich transmembrane protein 2)
- Doc2g (double C2, gamma)
- Rph3al (rabphilin 3A-like (without C2 domains))
- Rimbp2 (RIMS binding protein 2)
- Syp (synaptophysin)
- Stxbp1 (syntaxin binding protein 1)
- Doc2b (double C2, beta)
- Unc13c (unc-13 homolog C)
- Stx1a (syntaxin 1A (brain))
- Snca (synuclein, alpha)
- Syt8 (synaptotagmin VIII)
- Rab44 (RAB44, member RAS oncogene family)
- Syngr3 (synaptogyrin 3)
- P2rx1 (purinergic receptor P2X, ligand-gated ion channel, 1)
- Syt5 (synaptotagmin V)
- Rims3 (regulating synaptic membrane exocytosis 3)
- Stx2 (syntaxin 2)
- Syt1 (synaptotagmin I)
- Erc2 (ELKS/RAB6-interacting/CAST family member 2)
- Vamp2 (vesicle-associated membrane protein 2)
- Syt7 (synaptotagmin VII)
- Unc13b (unc-13 homolog B)
- Rph3a (rabphilin 3A)
- Vamp1 (vesicle-associated membrane protein 1)
- Cd300a (CD300A molecule)
- Unc13d (unc-13 homolog D)
- Stxbp5 (syntaxin binding protein 5 (tomosyn))
- Stx11 (syntaxin 11)
- Cplx3 (complexin 3)
- Myh9 (myosin, heavy polypeptide 9, non-muscle)
- Cadps2 (Ca2+-dependent activator protein for secretion 2)
- Cacna1b (calcium channel, voltage-dependent, N type, alpha 1B subunit)
- Unc13a (unc-13 homolog A)
- Rims1 (regulating synaptic membrane exocytosis 1)
- Fcer1g (Fc receptor, IgE, high affinity I, gamma polypeptide)
- Snx4 (sorting nexin 4)
- Plek (pleckstrin)
- Napa (N-ethylmaleimide sensitive fusion protein attachment protein alpha)
- Stx19 (syntaxin 19)
- Trarg1 (trafficking regulator of GLUT4 (SLC2A4) 1)
- Cadps (Ca2+-dependent secretion activator)
- Grik5 (glutamate receptor, ionotropic, kainate 5 (gamma 2))
- Snap29 (synaptosomal-associated protein 29)
- Syt2 (synaptotagmin II)
- Rims2 (regulating synaptic membrane exocytosis 2)
- Syt11 (synaptotagmin XI)
- Otof (otoferlin)
- Snap47 (synaptosomal-associated protein, 47)
- Adora3 (adenosine A3 receptor)
- Syt13 (synaptotagmin XIII)
- Brsk1 (BR serine/threonine kinase 1)
- Osbpl2 (oxysterol binding protein-like 2)
- Erc1 (ELKS/RAB6-interacting/CAST family member 1)
- Pla2g3 (phospholipase A2, group III)
- Rab3a (RAB3A, member RAS oncogene family)
- Nkd2 (naked cuticle 2)
- Synj1 (synaptojanin 1)
- Lyn (Lyn proto-oncogene, Src family tyrosine kinase)
- Syk (spleen tyrosine kinase)
- Vamp8 (vesicle-associated membrane protein 8)
- Sv2a (synaptic vesicle glycoprotein 2a)
- Efr3a (EFR3 homolog A)
- Snap25 (synaptosomal-associated protein 25)
- Napb (N-ethylmaleimide sensitive fusion protein attachment protein beta)
- Snapin (SNAP-associated protein)
- Doc2a (double C2, alpha)

Gene list: GOBP_EXOCYTIC_PROCESS
exocytic process
Exact source: GO:0140029
